# CTCFL (CCCTC-binding factor like)

Organism: Homo sapiens
Source: ChEA3 tissue library, pancreas
Content: genes co-expressed with the factor in samples of this tissue

Co-expressed genes (300):
KCNV1, HTRA4, RP5-1000K24.2, CFAP92, RP11-307A17.2, KIAA2012, RGR, TOGARAM2, GALR1, ACSM2A, SLC2A5, MGAT4C, KLRD1, HELB, INO80C, TPH2, AKR1B15, OLA1P3, PRDM7, RP5-1063M23.3, STK33, AL023806.1, ZNF670-ZNF695, IGFL4, ZC3H11D,
TEX9, SFTPB, ZNF200, RP11-169L17.3, CPN2, ANKRD20A19P, DNAAF4, NTRK3, CCDC125, ANKLE1, ZNF519, KIR3DX1, CYB5R5, ABCA9, PCDHA4, KYNU, ERVW-1, APOL4, FGF13, KCNB1, RP11-455G16.1, KLHL33, CHP2, SLC27A5, CFAP69,
RDH16, SLC14A2, DYNAP, POU2AF1, PATE4, ACBD7, CDH8, GOLGA8R, SIGLEC8, TTC34, ALG11, RP11-74M13.4, CACNB4, C4BPB, HLA-L, LECT2, AC008072.1, OR7E94P, SHC4, CSPG4P12, LINC02898, B4GALNT2, GLIPR1L2, SLC22A25, TMC2,
C12orf76, SHISA9, GOLGA6L22, UTS2B, ZKSCAN3, GADL1, CECR7, MCF2L2, WDPCP, RP11-402K9.1, GRIN2B, CCDC27, MTRFR, KLF8, AGBL1, ZNF788P, EPS15P1, ZNF562, NEGR1, RP11-9J18.1, RP11-124L9.2, EFCAB12, LINC00680, ACSM2B, RP11-10O17.1,
MYO15A, OR11A1, SULT1C5P, MTO1, NOS2P3, HNRNPA1P54, WTIP, ZNF470, DNM1P51, CYB5R4, ADH4, DNAH11, SLCO1A2, CAPS2, CA5A, CNGB1, PARP15, PLEKHD1, AC008132.13, CYP4F8, KATNAL2, POLR1HASP, RP11-646I6.3, DDHD1, CCDC30,
CLN5, RP11-726G1.1, SMG1P7, SUCLG2P4, GOLGA2P11, CYP4A11, MPP4, MED9, FAM221A, ABCA6, RPL3L, C2CD3, C12orf60, ZAN, TIGD1, ACOT11, LILRB5, ZNF19, HLA-DQA1, GTF2IP7, KIF6, HERC2P4, SMAD2, DMRTC2, LPO,
SYNPO2L, RYR3, USP17L2, SPATA31A7, TTC7B, NXNL2, GRM6, RP11-12A20.6, ACSBG1, SAG, SPATA31E2P, CRYBB2P1, ABCD1P2, MYORG, FTO, REXO1L1P, USP6, TPCN2, SRARP, CDKL5, SLC24A4, POTEC, PLA2G4D, FPGT-TNNI3K, SPMIP8,
FYB2, RP11-104C4.2, CCDC122, RP11-452D2.2, C4orf36, TBC1D29P, DNM1P46, ST8SIA5, BX004987.1, ROCK1P1, DNM1P34, NOBOX, MRPS5, GSTM2, ZNF646P1, TAF1L, ACSM5P1, ARHGAP28, PPP5D1P, L2HGDH, ZNF445, FAM169BP, RNFT2, FER1L5, CASP10,
DLGAP2, KCNE1, KLK2, XKR4, ASB3, USP17L7, GYG2P1, KCNG4, ZBTB8B, USP17L23, FAM90A2P, PATE2, CMSS1, CT476828.21, CT476828.5, RPS6KA5, CHRNA7, HYKK, CCDC144NL, VNN3P, RP11-432M8.5, PCSK5, GSTO2, RP11-395L14.13, RILPL2,
KHDC1, SHANK1, XKR5, OR9G3P, SPATA31B1P, ABCA13, CYSLTR1, LTO1, NPAP1P4, LILRB4, LRRTM4, SLC7A15P, CICP11, CT476828.20, WDR89, CYP2E1, HTN1, RP11-822E23.6, OPRM1, SIRPB1, MYCLP2, LMAN1L, ATXN3, GPR26, SPATA31A3,
COL20A1, PDE6A, AC009299.4, SLC22A20P, SPATA31D2P, CCL16, MUC7, SPEF2, SPATA31E1, MYOM3, RP11-153M7.3, KIN, PPP1R26P2, RPL23AP82, ANTXRL, USP17L15, AZGP1P1, PLA2G2F, MTND2P20, LRTM2, PPIP5K2, AC105342.1, TCP10L3, RP11-114H7.2, CLUHP11,
RP11-157L3.11, AP4S1, KRT42P, ARHGAP22, C1QTNF9, CATSPERG, SRRM4, STARD9, CFAP74, KLK3, HLA-V, REXO1L6P, GOSR1, SPATA31D5P, SLC1A6, FOXD4L5, ALOX12P2, FAM47E, MOXD2P, PRSS40A, FAM186A, CHRNB4, OTOG, ABCC11, ADGRD2
